microRNA set: chr1 99018041 99051168
Species: Gallus gallus
Database: miEAA, miRBase Cluster precursor

microRNAs (3):
gga-let-7c, gga-mir-125b-2, gga-mir-99a
